# GOBP_TOXIC_METABOLITE_REPAIR

Organism: Homo sapiens
Source: MSigDB 2026.2.Hs, GO biological process

toxic metabolite repair

Members (7):
- CLYBL (citramalyl-CoA lyase)
- SUCLA2 (succinate-CoA ligase ADP-forming subunit beta)
- PGP (phosphoglycolate phosphatase)
- MAPDA (N6-Methyl-AMP deaminase)
- AUH (AU RNA binding methylglutaconyl-CoA hydratase)
- SUCLG1 (succinate-CoA ligase GDP/ADP-forming subunit alpha)
- ADK (adenosine kinase)

Exact source: GO:0110052
